Gene list: GOBP_HEART_DEVELOPMENT
Species: Homo sapiens
Database: MSigDB 2026.2.Hs, GO biological process
Description: heart development
Exact source: GO:0007507

Members (440):
ABL1, ACACB, ACTC1, ACTN2, ACVR1, ACVRL1, ADAMTS19, ADAMTS5, ADAMTS9, ADAP2, ADGRG6, ADPRHL1, AKAP13, AKAP6, ALPK2, ALPK3, ANK2, ANKRD1, APC, APELA, APLN, APLNR, ARRB2, ASB2, ASCL1,
ATF2, AXIN2, BASP1, BBS4, BBS5, BBS7, BCOR, BMP10, BMP2, BMP4, BMP5, BMP6, BMP7, BMPR1A, BMPR2, BORCS8, BORCS8-MEF2B, CACNA1C, CACNA1G, CACYBP, CAD, CALR, CARMN, CASP8, CAV3,
CBY1, CCDC39, CCDC40, CCM2, CCM2L, CCNB1, CDC42, CDH11, CDK1, CDKL1, CDKN1A, CDKN1B, CER1, CFC1, CFC1B, CHD7, CHRD, CITED2, CLDN5, COL3A1, CPE, CRELD1, CRIP1, CRIPTO, CRIPTO3,
CSRP3, CTDP1, CTNNB1, CXADR, DAND5, DAW1, DCHS1, DCHS2, DHX36, DIPK2A, DKK1, DLC1, DLL1, DLL4, DNAAF1, DNAAF19, DNAAF4, DSG2, DSP, DUSP6, DVL1, DVL2, DZIP1, ECE1, ECE2,
EDN1, EDNRA, EFNA1, EFNB2, EGFR, ELN, EMILIN1, EMP2, ENG, EPHB4, ERBB3, ERBB4, FBN1, FER1L6, FES, FGF12, FGF2, FGF3, FGF8, FGFR2, FHL2, FHOD3, FKBP1A, FLRT2, FLRT3,
FN1, FOLR1, FOXC1, FOXC2, FOXF1, FOXH1, FOXL1, FOXN4, FOXP1, FRS2, FZD7, G6PD, GALNT11, GATA3, GATA4, GATA5, GATA6, GJA1, GJA5, GJB6, GLI1, GLI2, GPC3, GPER1, GREM1,
GSK3A, GSK3B, HAND1, HAND2, HAS2, HCN4, HDAC9, HECTD1, HEG1, HES1, HEY1, HEY2, HEYL, HOPX, HSPB7, HTR2B, ID2, IFT122, IGF1, IHH, ILK, INHBA, INSR, IRX3, IRX4,
ISL1, JAG1, JPH2, KAT2A, KAT2B, KCNK2, KCNQ1, KDM6A, KDM6B, KDR, KRAS, LDB3, LEFTY1, LEMD2, LRP2, LRRC10, MAML1, MAP2K3, MATR3, MBD1, MBD2, MBD3, MDM4, MED1, MEF2A,
MEF2B, MEF2C, MEF2D, MEGF8, MEIS1, MESP1, MESP2, MICAL2, MIR1-1, MIR133A1, MIR145, MIR17, MIR195, MIR199A1, MIR199B, MIR19A, MIR19B1, MIR200B, MIR204, MIR208A, MIR20A, MIR21, MIR222, MIR23A, MIR24-1,
MIR25, MIR499A, MIR509-1, MIR548C, MIR590, MIR873, MIXL1, MKKS, MMP2, MMP21, MSC, MSX1, MSX2, MTHFD1, MTOR, MYBPC3, MYH11, MYH6, MYH7, MYL2, MYL3, MYL7, MYLK2, MYLK3, MYOCD,
NACA, NCOA6, NDRG4, NDUFV2, NEB, NEBL, NEK8, NF1, NFATC1, NIPBL, NKX2-5, NKX2-6, NKX3-1, NOG, NOS3, NOTCH1, NOTCH2, NPHP3, NPPA, NPPB, NPY1R, NPY2R, NPY5R, NRAP, NRG1,
NRP1, NRP2, NTRK3, OBSL1, OLFM1, OSR1, OXCT1, OXT, PAK1, PARVA, PAX8, PCNA, PCSK5, PDCD4, PDE2A, PDGFB, PDGFRA, PDGFRB, PDLIM1, PDLIM2, PDLIM3, PDLIM4, PDLIM5, PDLIM7, PIM1,
PITX2, PKD1, PKD2, PKP2, PLEC, PLXNA4, PLXND1, POPDC1, POPDC2, POPDC3, POU4F1, POU4F2, POU5F1, POU6F1, PPARA, PPARD, PRICKLE1, PRICKLE4, PRMT1, PROX1, PTEN, PTK2, PTPN11, RAC1, RAMP2,
RB1, RBM20, RBM24, RBP4, RBPJ, REST, RGS2, RGS4, RHOA, RIPPLY3, RNF207, ROBO1, ROBO2, ROCK1, ROCK2, RUNX1, RYR1, RYR2, S1PR1, SALL1, SCN5A, SCUBE1, SCX, SEMA3C, SETDB2,
SFRP2, SGCD, SGCG, SGCZ, SH3PXD2B, SHH, SHOX2, SIK1, SIRT6, SKI, SLC8A1, SLIT2, SLIT3, SMAD1, SMAD2, SMAD4, SMAD5, SMAD6, SMAD7, SMG9, SMO, SMYD1, SMYD2, SMYD3, SMYD4,
SNAI1, SNAI2, SORBS2, SOX11, SOX17, SOX18, SOX4, SOX6, SOX9, SPRED1, SPRY1, SRF, STIL, STRA6, SYNPO2L, TAB2, TBX1, TBX18, TBX19, TBX2, TBX20, TBX3, TBX5, TBXT, TCAP,
TEK, TERT, TGFB1, TGFB2, TGFB3, TGFBR1, TGFBR2, TGFBR3, TH, TIE1, TMEM65, TNFRSF1A, TNFRSF1B, TNNC1, TNNI3, TNNT2, TOMM70, TP73, TPM1, TRAF3IP2, TSC2, TTN, TWIST1, UTY, VANGL2,
VCAM1, VEGFA, VGLL4, WDR11, WNK1, WNT11, WNT3A, WNT5A, WT1, YAP1, YY1, ZDHHC16, ZFPM1, ZFPM2, ZIC3
